r10 part of basointermediate reticular formation
Mus musculus, Enrichr library Allen Brain Atlas

Set type: genes expressed above or below the brain average in a brain structure
Resource: http://www.brain-map.org/

Up-regulated or higher (301):
Phkg1, Casp8ap2, Elf4, Sephs1, Nrf1, Ttc34, Wnt2b, Taf13, ZNF502, Fgb, Fam170b, Mki67, Slc23a3, UTP14C, Armcx5, Eif4ebp3, Med8, Sprr3, Alox12, Fech, Etv3, Bin3, Tiparp, Lsm6, Nfe2l2,
Selenov, Il21, Tmem43, Brdt, Ddr1, Rpia, Slc38a1, Cgn, Krt17, Apol6, Aqp9, Dctd, Kcnj16, Caskin2, Mad1l1, Dhrs13, Wnt10b, Adhfe1, Adgrf1, Hspa12b, Zc3hav1l, Hes2, Zfp41, Spesp1, Ikzf1,
C1ORF64, Gja8, Ctf1, Ryr3, Patl2, Slc27a2, Sgk2, Casp8, Usp54, Cep57, Ess2, Hscb, Pkd1l1, ZNF251, Trpv1, Tie1, C16ORF92, Rin3, Top2a, Slc25a34, Rtn2, Rcl1, Tbx10, B4galnt2, Lipt2,
Krt35, Ccdc110, Il20ra, Cnih3, Ehf, Wee2, Mrpl22, Abtb2, Glt1d1, Sema4a, Tbx21, Hsf4, Cndp1, Troap, Gpsm3, Edil3, Mogat1, Fktn, Sfrp1, Myc, Pdpn, Agpat2, Samd11, Slc18a3, Slc12a8,
Mthfd2, Hmga1, Slc22a15, Or6s1, Zfp513, Atp2c2, ZNF408, Sec16b, Shh, Sprr1a, Hdhd3, Mlxipl, Ocm, Rasgrp3, Cth, Optn, Lrrc34, Prss42, Asb2, Barx2, C1qtnf6, Slc4a8, OR13C8, Nfatc2ip, Akna,
Vegfb, Krt4, Rpp40, Ptpn18, Znrd2, Syt8, Prss21, Ankrd61, Colec12, Bpifb1, TAS2R1, Myb, Rbbp5, Gpx7, Tmc4, Olfm4, Pld5, Hnf4g, Vnn1, Chm, Padi2, Spata20, Gtpbp10, Cyp26b1, Slc10a6,
Cd3e, Tle6, Letmd1, Iho1, Klhl15, Slc12a7, Eras, Pla2g4d, Aifm2, Bpifa3, Gab1, Tgm5, Calcb, Tssc4, Adcy7, Zfp750, Tmf1, Fanca, Taar2, Mpo, Abcb11, Bpnt2, Lin54, Aif1, Sec24a,
Adamts10, Tinag, Msh6, Aspn, Drc10, Cenpp, Msh5, Dmbx1, Slc27a4, Frs3, Itpr3, Jkamp, Mc3r, Corin, Ptprt, Apaf1, Dut, Slc16a10, Mpzl3, Trim25, Ly75, Gemin5, Rem1, St8sia4, Saxo1,
Sema5b, Ndufaf2, Derl3, Lrriq4, Cd46, Tnfrsf11b, Trmt11, Helz, Tmem114, Cradd, Ercc8, Hacd1, Sfrp2, Zfp503, Aanat, Spmap2, Lzic, Lrrc15, Gbx2, Cngb3, Ndufaf1, Cd80, Mr1, Fam170a, Wdr81,
Yars1, Adm, Spata3, Capn3, Otog, Awat1, Abcc2, Ccdc66, Npc1l1, Clhc1, Slc10a5, Cdc5l, Fgf15, Dmac2l, Rnf222, Ube2g2, Tcfl5, Tprkb, Zfp786, Insl5, Mrps2, Prss56, Gsc2, Slc25a31, S100a4,
Tex28, Mbd3l1, Slc39a9, Eps8l3, Wnt8b, Agpat3, Entrep1, Dtl, Tshb, Ddt, Creb3l1, H3c8, Stil, Sema4c, Pex11b, Klhl14, Rft1, Ctsw, Tmem160, Rhbdf1, C3ORF14, Kctd5, Cpap, Fggy, Vrtn,
Cpb1, Dennd2c, ZNF174, Bach2, Mcm3, Palb2, Agbl1, Hlx, Tas2r146-ps1, Ywhaz, Cct8, Suv39h2, Fes, Mtbp, Fam174a, Kcp, Lmln, Prodh2, Prrx2, Nipal4, Fut4, Psapl1, Cimap1a, Tas2r138, Hoxa2,
Bace2

Down-regulated or lower (300):
Mei4, Scyl3, Togaram2, Spam1, Tspyl4, Tbcb, Izumo3, Cavin4, Pgpep1, Trp53rkb, B9d2, Gtpbp6, Ly6g5b, Fancd2, Derl2, Rsad1, Mau2, Npb, Slc26a11, Pcdh1, Armcx6, Tent5a, Dnmt1, Rnase1, Batf3,
KIAA1598, Cdca2, Piwil2, Prpf6, Stk16, Sfrp5, Epha5, Bmp6, Matn4, Usp4, Arih2, Polm, Gga1, Epha10, Kdelr1, Dnajb8, Mis12, Itga2, Nup88, Taf9b, Ppargc1a, Cdk5r2, Ext2, Zfp407, Kcnk16,
HIST1H2BO, Pdzrn4, Rpe, Vsig4, Jak2, Atad3a, Htr7, Plekha4, Usp26, Mettl16, Mmp10, Slc38a11, Krt5, Tmem47, Gnl2, Tmem17, Cbx7, Ednra, Kif6, Vasp, Nipal2, Ddb2, Pdzd4, Cps1, Slc15a2,
Neu4, Itpripl2, Cmklr2, Xrcc4, Ednrb, Mif4gd, Hvcn1, Cybb, Elk4, Fabp7, Etv4, Snx2, C3ORF70, Tapbpl, Emilin1, Brwd3, Rimbp2, Chit1, Anapc5, Aldh4a1, Arhgef5, KIAA1804, Ebf4, Slc16a13, Rac1,
Srrt, Trim17, Gpr34, Mri1, Gdpd4, Exosc10, Ccdc39, FAHD2B, Nop2, Ppa2, Ptpn13, Sirpb1a, Slc30a1, Slc25a23, Sirt6, Nagpa, Igfbp5, Ldb2, Med25, Zfp46, Hook2, Rrp7a, Arid4a, Pola1, Cabp5,
Laptm5, Armc1, Rfc1, Ccnl2, Zfp57, Tmem164, Ccnj, Cpt1b, Osbp2, C14ORF79, Ehhadh, Pramel13, Alas1, Pkhd1, Ssrp1, Ptges2, Polk, Mrpl16, Gsg1, Vav3, Efnb1, Tia1, Smad9, Macroh2a1, Hacl2,
Reep3, Utp23, Cdc42ep2, Mta1, C21ORF2, Map3k9, Suz12, Pabpn1, Olfml3, Bpifb4, Rbm8a, Ttc23l, Glod4, SLFN12L, Rbp3, Tom1, Cd84, Zfand6, Creb3l2, Sys1, Ifit2, Ep400, Acad8, Tmeff2, C16ORF70,
Creb3l4, Dnai4, Armcx2, Dcaf1, Erlec1, Tdg, Dmrtb1, Rabepk, Chpf2, St14, Wdr17, Whamm, Galt, Fam161b, Sec13, Arhgap4, Or51i1, Mettl25b, Iqgap1, C6ORF201, Cenpo, Commd3, Ca13, Npepps, Ankrd42,
Gpr39, Slc30a2, Spats2, Zfp280d, Agpat5, Psmd14, Vps45, Tagap, Tmem167b, Dhx8, Gsk3b, Usp43, C19ORF70, Nono, Tacc3, Anxa6, Dnase1l3, Usp32, Inha, Pcnx1, Ces4a, Mrpl43, Cavin3, Asgr2, Vps25,
Spata1, Efna1, Adam23, Cnfn, Trpa1, Esam, Mmp12, C11ORF54, Chl1, H4c16, Nos2, Dcaf12, Lrpap1, Zfp706, Rpl22, Serpinf2, Atcay, Gucy2f, Dok2, Selenom, Clptm1, Senp6, Stat6, Sqor, Sspn,
Chmp7, Adipoq, Cenpe, Zcchc18, Tmem119, Zc3h10, Lrp1, Ifrd2, Spag7, C11ORF68, Mrps16, Btbd6, Prrt4, Sdhaf2, Fam20b, Pirb, Mgat4c, Nhlh2, Klhdc3, Atad1, Slc46a3, Fkbp11, C2ORF80, Slc35e4, F3,
Ankrd7, Calhm2, Inpp5d, Nfkbiz, Sh3rf2, Itga4, Pop1, Mrpl36, Cpox, Areg, Sorcs3, Slc37a3, Rsl1d1, Bcl7a, Etf1, Iffo2, Nudt3, Ctu1, Copb1, Septin12, Lamc3, Whr1, Tmbim6, Txnl4a, Grk6
